Set: PMC7529585-41388 2020 1433 MOESM3 ESM.xlsx-1 Targets genes-P53 TP53
Species: Homo sapiens
Database: Enrichr library Rummagene transcription factors
Study: PMC7529585
Set type: gene sets mined from supplementary tables of open-access papers
Resource: https://rummagene.com/

Genes (142):
- TBX5 (T-box transcription factor 5)
- RUNX3 (RUNX family transcription factor 3)
- BID (BH3 interacting domain death agonist)
- TLR2 (toll like receptor 2)
- CD5 (CD5 molecule)
- NUDT2 (nudix hydrolase 2)
- COQ8A (coenzyme Q8A)
- KLRC4-KLRK1 (KLRC4-KLRK1 readthrough)
- TUBB4B (tubulin beta 4B class IVb)
- TNFSF14 (TNF superfamily member 14)
- SIVA1 (SIVA1 apoptosis inducing factor)
- MNDA (myeloid cell nuclear differentiation antigen)
- PIDD1 (p53-induced death domain protein 1)
- SERPINB5 (serpin family B member 5)
- NLRP1 (NLR family pyrin domain containing 1)
- KLRK1 (killer cell lectin like receptor K1)
- FASN (fatty acid synthase)
- FASLG (Fas ligand)
- TRIM35 (tripartite motif containing 35)
- SFN (stratifin)
- APOE (apolipoprotein E)
- SIRT1 (sirtuin 1)
- SST (somatostatin)
- CRTAM (cytotoxic and regulatory T cell molecule)
- LGALS12 (galectin 12)
- E2F1 (E2F transcription factor 1)
- NDUFS3 (NADH:ubiquinone oxidoreductase core subunit S3)
- DAP (death associated protein)
- SMAD3 (SMAD family member 3)
- PTPRC (protein tyrosine phosphatase receptor type C)
- PCSK9 (proprotein convertase subtilisin/kexin type 9)
- PTH (parathyroid hormone)
- SERPINE2 (serpin family E member 2)
- CD2 (CD2 molecule)
- NGFR (nerve growth factor receptor)
- INHBA (inhibin subunit beta A)
- PRUNE2 (prune homolog 2 with BCH domain)
- SLAMF7 (SLAM family member 7)
- TIMP3 (TIMP metallopeptidase inhibitor 3)
- HTT (huntingtin)
- GADD45B (growth arrest and DNA damage inducible beta)
- TP53INP1 (tumor protein p53 inducible nuclear protein 1)
- LAG3 (lymphocyte activating 3)
- BCLAF1 (BCL2 associated transcription factor 1)
- PRKRA (protein activator of interferon induced protein kinase EIF2AK2)
- AIFM1 (apoptosis inducing factor mitochondria associated 1)
- HDAC9 (histone deacetylase 9)
- CUL3 (cullin 3)
- NDUFA13 (NADH:ubiquinone oxidoreductase subunit A13)
- PPP2CA (protein phosphatase 2 catalytic subunit alpha)
- KAT2B (lysine acetyltransferase 2B)
- HIPK2 (homeodomain interacting protein kinase 2)
- PPP2R1A (protein phosphatase 2 scaffold subunit Aalpha)
- PYHIN1 (pyrin and HIN domain family member 1)
- TPD52L1 (TPD52 like 1)
- DPF1 (double PHD fingers 1)
- IL19 (interleukin 19)
- ACVR1B (activin A receptor type 1B)
- JMY (junction mediating and regulatory protein, p53 cofactor)
- PRKDC (protein kinase, DNA-activated, catalytic subunit)
- FASTK (Fas activated serine/threonine kinase)
- IL12A (interleukin 12A)
- PLAGL2 (PLAG1 like zinc finger 2)
- COL4A3 (collagen type IV alpha 3 chain)
- PRODH (proline dehydrogenase 1)
- TNFRSF9 (TNF receptor superfamily member 9)
- FOXL2 (forkhead box L2)
- GML (glycosylphosphatidylinositol anchored molecule like)
- THBS1 (thrombospondin 1)
- IL12B (interleukin 12B)
- DDX20 (DEAD-box helicase 20)
- EP300 (EP300 lysine acetyltransferase)
- WT1 (WT1 transcription factor)
- C9 (complement C9)
- LTA (lymphotoxin alpha)
- PCBP4 (poly(rC) binding protein 4)
- INHA (inhibin subunit alpha)
- PLAGL1 (PLAG1 like zinc finger 1)
- EIF5AL1 (eukaryotic translation initiation factor 5A like 1)
- PPP1R13B (protein phosphatase 1 regulatory subunit 13B)
- TIAL1 (TIA1 cytotoxic granule associated RNA binding protein like 1)
- TP53BP2 (tumor protein p53 binding protein 2)
- CCNK (cyclin K)
- GCH1 (GTP cyclohydrolase 1)
- ERN1 (endoplasmic reticulum to nucleus signaling 1)
- NOTCH2 (notch receptor 2)
- LCK (LCK proto-oncogene, Src family tyrosine kinase)
- CD24 (CD24 molecule)
- CEBPG (CCAAT enhancer binding protein gamma)
- FEM1B (fem-1 homolog B)
- PLG (plasminogen)
- PMAIP1 (phorbol-12-myristate-13-acetate-induced protein 1)
- TIGAR (TP53 induced glycolysis regulatory phosphatase)
- MX1 (MX dynamin like GTPase 1)
- STAG1 (STAG1 cohesin complex component)
- PDCD7 (programmed cell death 7)
- RPS3A (ribosomal protein S3A)
- SCO2 (synthesis of cytochrome C oxidase 2)
- TIA1 (TIA1 cytotoxic granule associated RNA binding protein)
- BCL2L13 (BCL2 like 13)
- CRADD (CARD and death domain containing adaptor protein)
- PYCARD (PYD and CARD domain containing)
- CASP8AP2 (caspase 8 associated protein 2)
- CDIP1 (cell death inducing p53 target 1)
- AIFM3 (AIF family member 3)
- EIF5A (eukaryotic translation initiation factor 5A)
- RYR2 (ryanodine receptor 2)
- YES1 (YES proto-oncogene 1, Src family tyrosine kinase)
- MAL (mal, T cell differentiation protein (MAL blood group))
- DEDD (death effector domain containing)
- ADGRB1 (adhesion G protein-coupled receptor B1)
- BIRC5 (baculoviral IAP repeat containing 5)
- NCR1 (natural cytotoxicity triggering receptor 1)
- SSTR3 (somatostatin receptor 3)
- DYRK2 (dual specificity tyrosine phosphorylation regulated kinase 2)
- DAP3 (death associated protein 3)
- ALOX15B (arachidonate 15-lipoxygenase type B)
- TNFSF12-TNFSF13 (TNFSF12-TNFSF13 readthrough)
- LALBA (lactalbumin alpha)
- PERP (p53 apoptosis effector related to PMP22)
- BAK1 (BCL2 antagonist/killer 1)
- SMNDC1 (survival motor neuron domain containing 1)
- UTP11 (UTP11 small subunit processome component)
- MX2 (MX dynamin like GTPase 2)
- SORT1 (sortilin 1)
- SERINC3 (serine incorporator 3)
- CIDEB (cell death inducing DFFA like effector b)
- TNFRSF25 (TNF receptor superfamily member 25)
- ADORA1 (adenosine A1 receptor)
- TNFSF12 (TNF superfamily member 12)
- SNAI2 (snail family transcriptional repressor 2)
- TNFRSF19 (TNF receptor superfamily member 19)
- SART1 (spliceosome associated factor 1, recruiter of U4/U6.U5 tri-snRNP)
- PDCD5 (programmed cell death 5)
- CIDEC (cell death inducing DFFA like effector c)
- PDCD6 (programmed cell death 6)
- TUBB (tubulin beta class I)
- AIFM2 (AIF family member 2, ferroptosis suppressor)
- UNC13B (unc-13 homolog B)
- NLRP3 (NLR family pyrin domain containing 3)
- MED1 (mediator complex subunit 1)
- TNFSF8 (TNF superfamily member 8)
